# WP411 mRNA processing

Organism: Homo sapiens
Source: miEAA, miRWalk Pathways mature

microRNAs (158):
hsa-let-7a-5p hsa-let-7b-5p hsa-let-7c-5p hsa-let-7d hsa-let-7d-5p hsa-let-7e hsa-let-7e-5p hsa-let-7f-1-3p hsa-let-7f-5p hsa-miR-1-3p hsa-miR-100-5p hsa-miR-103a-3p hsa-miR-106a-5p hsa-miR-106b-3p hsa-miR-106b-5p hsa-miR-107 hsa-miR-10a-3p hsa-miR-10a-5p hsa-miR-10b-5p hsa-miR-1180-3p hsa-miR-1226-3p hsa-miR-1229-3p hsa-miR-1236-3p hsa-miR-124-3p hsa-miR-125a-5p
hsa-miR-125b-5p hsa-miR-126-3p hsa-miR-1260a hsa-miR-1260b hsa-miR-128-3p hsa-miR-1292-5p hsa-miR-1296-5p hsa-miR-1301-3p hsa-miR-1307-3p hsa-miR-130a-3p hsa-miR-130b-3p hsa-miR-130b-5p hsa-miR-132-3p hsa-miR-133b hsa-miR-137-3p hsa-miR-140-5p hsa-miR-141-3p hsa-miR-148a-3p hsa-miR-148b-3p hsa-miR-149-5p hsa-miR-154-5p hsa-miR-155-5p hsa-miR-15b-5p hsa-miR-16-5p hsa-miR-17-3p
hsa-miR-17-5p hsa-miR-181a-5p hsa-miR-181b-5p hsa-miR-182-5p hsa-miR-183-5p hsa-miR-185-5p hsa-miR-186-5p hsa-miR-18a-3p hsa-miR-18a-5p hsa-miR-191-5p hsa-miR-1913 hsa-miR-192-5p hsa-miR-193a-3p hsa-miR-193b-3p hsa-miR-194-5p hsa-miR-196a-5p hsa-miR-197-3p hsa-miR-19b-3p hsa-miR-20a-5p hsa-miR-21-5p hsa-miR-210-3p hsa-miR-215-5p hsa-miR-218-5p hsa-miR-22-3p hsa-miR-22-5p
hsa-miR-221-3p hsa-miR-222-3p hsa-miR-23a-3p hsa-miR-23b-3p hsa-miR-24-3p hsa-miR-25-3p hsa-miR-26a-5p hsa-miR-26b-5p hsa-miR-27b-3p hsa-miR-296-3p hsa-miR-29a-3p hsa-miR-29b-3p hsa-miR-29c-3p hsa-miR-30a-3p hsa-miR-30a-5p hsa-miR-30b-3p hsa-miR-30c-2-3p hsa-miR-30c-5p hsa-miR-30d-5p hsa-miR-32-5p hsa-miR-320a-3p hsa-miR-320b hsa-miR-320c hsa-miR-324-3p hsa-miR-324-5p
hsa-miR-326 hsa-miR-328-3p hsa-miR-330-3p hsa-miR-331-3p hsa-miR-335-5p hsa-miR-339-5p hsa-miR-342-3p hsa-miR-342-5p hsa-miR-34a-5p hsa-miR-34b-5p hsa-miR-34c-5p hsa-miR-361-5p hsa-miR-363-3p hsa-miR-3679-3p hsa-miR-374a-5p hsa-miR-374b-5p hsa-miR-375-3p hsa-miR-378a-3p hsa-miR-378a-5p hsa-miR-421 hsa-miR-423-3p hsa-miR-423-5p hsa-miR-425-5p hsa-miR-450a-5p hsa-miR-454-3p
hsa-miR-455-3p hsa-miR-484 hsa-miR-500a-5p hsa-miR-503-5p hsa-miR-504-5p hsa-miR-505-3p hsa-miR-505-5p hsa-miR-519a-3p hsa-miR-532-3p hsa-miR-542-5p hsa-miR-590-3p hsa-miR-605-5p hsa-miR-615-3p hsa-miR-652-3p hsa-miR-664a-3p hsa-miR-671-5p hsa-miR-7-5p hsa-miR-708-5p hsa-miR-744-5p hsa-miR-760 hsa-miR-769-5p hsa-miR-877-3p hsa-miR-877-5p hsa-miR-9-5p hsa-miR-92a-3p
hsa-miR-92b-3p hsa-miR-93-3p hsa-miR-93-5p hsa-miR-935 hsa-miR-940 hsa-miR-96-5p hsa-miR-98-5p hsa-miR-99a-5p
